Organism: Homo sapiens
Source: DisGeNET, all sources
Class: Disease or Syndrome

Score below 0.1, mostly text-mined (7):
- ALDH2 (aldehyde dehydrogenase 2 family member)
- CD40 (CD40 molecule)
- CD40LG (CD40 ligand)
- ELANE (elastase, neutrophil expressed)
- F2R (coagulation factor II thrombin receptor)
- IL6 (interleukin 6)
- TRPM6 (transient receptor potential cation channel subfamily M member 6)

Disease: Post stroke epilepsy
UMLS: C4049279
